# Chd2 (chromodomain helicase DNA binding protein 2)

Organism: Mus musculus
Source: TransmiR v3, ChIP-seq

Level 1: binding at a predicted promoter (87):
- mmu-mir-5130
- mmu-mir-6961
- mmu-mir-3473f
- mmu-mir-7059
- mmu-mir-6990
- mmu-mir-6920
- mmu-mir-6409
- mmu-mir-6374
- mmu-mir-7672
- mmu-mir-8105
- mmu-mir-7023
- mmu-mir-12188
- mmu-mir-7666
- mmu-mir-3098
- mmu-mir-7053
- mmu-mir-7115
- mmu-mir-141
- mmu-mir-7651
- mmu-mir-5119
- mmu-mir-22
- mmu-mir-12206
- mmu-mir-7687
- mmu-mir-1945
- mmu-mir-146b
- mmu-mir-21a
- mmu-mir-1946b
- mmu-mir-6236
- mmu-mir-142b
- mmu-mir-7b
- mmu-mir-1933
- mmu-mir-142a
- mmu-mir-6928
- mmu-mir-7038
- mmu-mir-7086
- mmu-mir-1970b
- mmu-mir-3079
- mmu-mir-713
- mmu-mir-7673
- mmu-mir-5128
- mmu-mir-7653
- mmu-mir-12196
- mmu-mir-6935
- mmu-mir-7671
- mmu-mir-6903
- mmu-mir-6974
- mmu-mir-138-2
- mmu-mir-3473d
- mmu-mir-6926
- mmu-mir-3971
- mmu-mir-6988
- mmu-mir-5615-1
- mmu-mir-26b
- mmu-mir-12202
- mmu-mir-7060
- mmu-mir-8111
- mmu-mir-144
- mmu-mir-497b
- mmu-mir-451a
- mmu-mir-339
- mmu-mir-6995
- mmu-mir-6347
- mmu-mir-1956
- mmu-mir-12191
- mmu-mir-200c
- mmu-mir-6924
- mmu-mir-7012
- mmu-mir-486a
- mmu-mir-103-1
- mmu-mir-6769b
- mmu-mir-8119
- mmu-mir-101c
- mmu-mir-5129
- mmu-mir-7655
- mmu-mir-3535
- mmu-mir-1191b
- mmu-mir-1942
- mmu-mir-8096
- mmu-mir-3076
- mmu-mir-7235
- mmu-mir-7227
- mmu-mir-12192
- mmu-mir-6927
- mmu-mir-12185
- mmu-mir-1955
- mmu-mir-6936
- mmu-mir-3086
- mmu-mir-5620

Level 2: binding at a promoter supported by high-throughput data (140):
mmu-let-7a-1 mmu-let-7d mmu-let-7f-1 mmu-let-7f-2 mmu-mir-101b mmu-mir-103-2 mmu-mir-106b mmu-mir-1198 mmu-mir-128-1 mmu-mir-1291 mmu-mir-1306 mmu-mir-130b mmu-mir-148b mmu-mir-15b mmu-mir-16-2 mmu-mir-17 mmu-mir-185 mmu-mir-1894 mmu-mir-1898 mmu-mir-18a mmu-mir-1930 mmu-mir-1931 mmu-mir-1938 mmu-mir-1947 mmu-mir-1951
mmu-mir-1958 mmu-mir-1964 mmu-mir-1982 mmu-mir-19a mmu-mir-19b-1 mmu-mir-20a mmu-mir-25 mmu-mir-301a mmu-mir-301b mmu-mir-3061 mmu-mir-3064 mmu-mir-3068 mmu-mir-3069 mmu-mir-3077 mmu-mir-3091 mmu-mir-30c-1 mmu-mir-30e mmu-mir-3101 mmu-mir-3104 mmu-mir-3113 mmu-mir-32 mmu-mir-343 mmu-mir-3473e mmu-mir-3569 mmu-mir-3572
mmu-mir-3618 mmu-mir-3620 mmu-mir-466q mmu-mir-5100 mmu-mir-5107 mmu-mir-5113 mmu-mir-5114 mmu-mir-5120 mmu-mir-5123 mmu-mir-5125 mmu-mir-5133 mmu-mir-5134 mmu-mir-5617 mmu-mir-5621 mmu-mir-5622 mmu-mir-6345 mmu-mir-6371 mmu-mir-6402 mmu-mir-6418 mmu-mir-664 mmu-mir-677 mmu-mir-686 mmu-mir-6902 mmu-mir-6905 mmu-mir-6910
mmu-mir-6913 mmu-mir-6921 mmu-mir-6922 mmu-mir-6931 mmu-mir-6943 mmu-mir-6946 mmu-mir-6952 mmu-mir-6955 mmu-mir-6960 mmu-mir-6965 mmu-mir-6966 mmu-mir-6967-1 mmu-mir-6967-2 mmu-mir-697 mmu-mir-6970 mmu-mir-6971 mmu-mir-6976 mmu-mir-6979 mmu-mir-698 mmu-mir-6987 mmu-mir-6989 mmu-mir-6992 mmu-mir-6997 mmu-mir-7002 mmu-mir-7006
mmu-mir-7017 mmu-mir-7020 mmu-mir-7021 mmu-mir-7027 mmu-mir-7029 mmu-mir-7036a mmu-mir-7036b mmu-mir-7037 mmu-mir-7042 mmu-mir-7046 mmu-mir-7052 mmu-mir-7054 mmu-mir-706 mmu-mir-7063 mmu-mir-7065 mmu-mir-7067 mmu-mir-7069 mmu-mir-707 mmu-mir-7073 mmu-mir-7082 mmu-mir-7084 mmu-mir-7089 mmu-mir-709 mmu-mir-7116 mmu-mir-719
mmu-mir-7237 mmu-mir-761 mmu-mir-7648 mmu-mir-7650 mmu-mir-7652 mmu-mir-7667 mmu-mir-7668 mmu-mir-7669 mmu-mir-7a-1 mmu-mir-8114 mmu-mir-872 mmu-mir-92a-1 mmu-mir-93 mmu-mir-9769 mmu-mir-98
